Ketoconazole
Homo sapiens, Harmonizome dataset CTD Gene-Chemical Interactions

A N-carbonylpiperazine that has formula C26H28Cl2N4O4. (Chemical Entities of Biological Interest Ontology, CHEBI_48339)

Link: http://ctdbase.org/detail.go?type=chem&acc=D007654
Set type: chemical
Association: gene-chemical associations by manual literature curation
Measurement: association by literature curation

Genes (50):
- HMOX1 (heme oxygenase 1)
- IL5 (interleukin 5)
- KCNA5 (potassium voltage-gated channel subfamily A member 5)
- HSD11B2 (hydroxysteroid 11-beta dehydrogenase 2)
- SLC18A2 (solute carrier family 18 member A2)
- CYP11B2 (cytochrome P450 family 11 subfamily B member 2)
- GSTP1 (glutathione S-transferase pi 1)
- IL4 (interleukin 4)
- NR3C1 (nuclear receptor subfamily 3 group C member 1)
- CYP2E1 (cytochrome P450 family 2 subfamily E member 1)
- AHR (aryl hydrocarbon receptor)
- CYP1A1 (cytochrome P450 family 1 subfamily A member 1)
- CYP2C9 (cytochrome P450 family 2 subfamily C member 9)
- MAPK8 (mitogen-activated protein kinase 8)
- CXCL8 (C-X-C motif chemokine ligand 8)
- CYP2J2 (cytochrome P450 family 2 subfamily J member 2)
- CYP19A1 (cytochrome P450 family 19 subfamily A member 1)
- CYP1B1 (cytochrome P450 family 1 subfamily B member 1)
- KCNH2 (potassium voltage-gated channel subfamily H member 2)
- NR1I3 (nuclear receptor subfamily 1 group I member 3)
- CYP4F2 (cytochrome P450 family 4 subfamily F member 2)
- NR1I2 (nuclear receptor subfamily 1 group I member 2)
- NFE2L2 (NFE2 like bZIP transcription factor 2)
- CYP24A1 (cytochrome P450 family 24 subfamily A member 1)
- CYP4F12 (cytochrome P450 family 4 subfamily F member 12)
- HMGCR (3-hydroxy-3-methylglutaryl-CoA reductase)
- CYP26A1 (cytochrome P450 family 26 subfamily A member 1)
- CYP27B1 (cytochrome P450 family 27 subfamily B member 1)
- CYP3A5 (cytochrome P450 family 3 subfamily A member 5)
- ABCB11 (ATP binding cassette subfamily B member 11)
- CASP3 (caspase 3)
- NCOA1 (nuclear receptor coactivator 1)
- CYP2B6 (cytochrome P450 family 2 subfamily B member 6)
- CYP3A4 (cytochrome P450 family 3 subfamily A member 4)
- ABCB1 (ATP binding cassette subfamily B member 1)
- CYP2D6 (cytochrome P450 family 2 subfamily D member 6 (gene/pseudogene))
- NQO1 (NAD(P)H quinone dehydrogenase 1)
- TNF (tumor necrosis factor)
- POR (cytochrome p450 oxidoreductase)
- ABCC2 (ATP binding cassette subfamily C member 2)
- CYP11B1 (cytochrome P450 family 11 subfamily B member 1)
- TH (tyrosine hydroxylase)
- CYP17A1 (cytochrome P450 family 17 subfamily A member 1)
- REN (renin)
- AR (androgen receptor)
- CYP2C8 (cytochrome P450 family 2 subfamily C member 8)
- CYP2C19 (cytochrome P450 family 2 subfamily C member 19)
- LHB (luteinizing hormone subunit beta)
- CYP51A1 (cytochrome P450 family 51 subfamily A member 1)
- CYP1A2 (cytochrome P450 family 1 subfamily A member 2)
